gamma-tubulin complex binding
Drosophila melanogaster, Gene Ontology annotations

Binding to a gamma-tubulin complex.

Identifier: GO:0140496
Parent terms: is a protein-containing complex binding
Aspect: molecular function
Evidence codes: IDA direct assay

Genes annotated directly (1):
- sub (subito): enables, IDA PMID:30087124
